Organism: Mus musculus
Source: Gene Ontology annotations
Aspect: cellular component
Evidence codes: IDA direct assay; IEA electronic annotation; ISO sequence orthology; ISS sequence or structural similarity; TAS traceable author statement

Genes annotated directly (8):
- Ap2b1 (adaptor-related protein complex 2, beta 1 subunit): part of, ISO; IEA
- Clta: part of, ISO
- Cltb: part of, ISS; ISO; IEA
- Cltc: part of, ISO; IEA
- Igf2r (insulin-like growth factor 2 receptor): part of, ISO; IEA
- Kcnq5 (potassium voltage-gated channel, subfamily Q, member 5): part of, ISS; IEA; ISO
- Pank1 (pantothenate kinase 1): part of, IDA PMID:23152917
- Synj1 (synaptojanin 1): part of, TAS PMID:10535736; IEA

Further genes annotated to more specific terms (46):
Aak1, Aftph, Ap1b1, Ap1g1, Ap1g2, Ap1m1, Ap1m2, Ap1s1, Ap1s2, Ap1s3, Ap2a1, Ap2a2, Ap2m1, Ap2s1, Ap3b1, Ap3m1, Ap3m2, Ap4b1, Ap4m1, Baiap2l2, Btbd8, Clba1, Clint1, Dab2, Enthd1,
Epn1, Epn2, Epn3, Eps15, Eps15l1, Lrrn3, Necap1, Necap2, Oca2, Picalm, Sclt1, Scn10a, Sgip1, Slc18a3, Snap91, Ston1, Ston2, Synrg, Tbc1d5, Vps33a, Vps41

GO term: clathrin coat
A membrane coat found on coated pits and some coated vesicles; consists of polymerized clathrin triskelions, each comprising three clathrin heavy chains and three clathrin light chains, linked to the membrane via one of the AP adaptor complexes.
Identifier: GO:0030118
Synonyms: clathrin cage
Parent terms: is a membrane coat
Child terms with annotated genes: clathrin vesicle coat (35); clathrin adaptor complex (30); clathrin coat of coated pit (20); clathrin complex (8)
